# Paget disease of bone 5

Organism: Danio rerio
Source: Alliance of Genome Resources disease annotations
Evidence codes: IEA electronic annotation

A Paget's disease of bone that is characterized by short stature, progressive long bone deformities, fractures, vertebral collapse, skull enlargement, and hyperostosis with progressive deafness and that has material basis in osteoprotegerin deficiency caused by homozygous or compound heterozygous mutation in the TNFRSF11B gene on chromosome 8q24.

Associated genes (1):
- tnfrsf11b (tumor necrosis factor receptor superfamily, member 11b): implicated via orthology, IEA based on TNFRSF11B (Hsa)

Identifier: DOID:0081368
Synonyms: chronic congenital idiopathic hyperphosphatasemia; familial idiopathic hyperphosphatasemia; familial idiopathic hyperphosphatasia; familial osteoectasia; hereditary hyperphosphatasia; hyperostosis corticalis deformans juvenilis
Parent terms: is a autosomal recessive disease; is a Paget disease of bone
